# CACUGAG

Organism: Rattus norvegicus
Source: miEAA, miRBase Seed family mature

microRNAs (1):
rno-miR-674-5p
